Organism: Homo sapiens
Source: DisGeNET, all sources
Class: Disease or Syndrome

Score 0.3 or more (3):
MTHFR CBS MTR

Score 0.1 to 0.3 (30):
ACTG2, PURA, TP63, ALB, ALDOB, BMP4, CDH1, COL7A1, CRP, DLG1, DLX4, TYMP, EDNRB, GH1, IGF1, IRF6, LEP, LIPA, MMP1, MSX1, MYO5B, POLG, NECTIN1, SAA1, SLC2A1,
TTR, SLC7A7, ARHGAP29, SAR1B, COX4I2

Score below 0.1, mostly text-mined (384):
POMC, CA2, CFTR, IGSF1, SERPINA1, ABCA1, BCHE, SLC6A8, ADIPOQ, ADAMTS13, IL6, LIG4, PPARA, PTH, SGCA, TNF, AGRP, APOE, SERPINC1, BRCA1, ACE, FLNB, GCG, GHR, NR3C1,
IL18, MAOA, MECP2, NARS1, PON1, TAP1, TLR4, ZFP36, USO1, ARTN, NXF1, SIRT1, SEC14L2, SPNS1, COPD, ABCA3, ACLY, AGT, AHSG, AMY1A, AMY1B, AMY1C, APOB, SERPING1, CAT,
COX8A, CYP2E1, CD55, EPO, MTOR, MSTN, GHSR, CBLIF, GTF2H1, HCRT, HTT, HLA-C, HMOX1, IFNG, IGF2, IL10, MAOB, MCL1, MUC1, PAEP, PAH, CFP, PRL, PROC, PROS1,
REN, RFXAP, SI, SMPD1, SMS, SOD1, TAP2, UBE2A, VWF, APLN, PER2, SQSTM1, KL, KHDRBS1, NUP62, NOX4, IL22, DCTN4, GHRL, HAMP, SECISBP2, NLRP3, FSIP1, SERPINA3, AAVS1,
ABCA4, ACAT1, ACTG1, APLNR, ALDH2, ANGPT2, APOC2, FAS, AVP, B2M, BDNF, BLVRB, BRCA2, BST2, BTK, C2, CALCR, CALR, CASP1, CCK, CD14, CD59, CD151, CDA, CDB2,
CDKN2A, CEL, CETN2, CHRNE, CLN3, CNR1, COX10, CP, CRH, CSF3R, CX3CR1, CYBB, CYP2C9, CYP7A1, DAB2, DDB2, DECR1, DGUOK, DKC1, DMD, SARDH, DNMT3B, DPYD, DRD2, EGFR,
EIF4EBP1, ELK3, EPHB1, EPRS1, ERCC2, ERCC4, ERCC6, FBL, F10, F11, FABP4, FCGR3A, FCGR3B, FH, FLT3LG, FOLH1, G6PC1, SLC37A4, GAD2, GALT, GAMT, GATA2, GATM, GCH1, GLB1,
GNA12, UTS2R, GRK5, GPT, GPX3, GRN, H2AX, HBB, SERPIND1, CFH, HIF1A, HMGB1, HNF4A, HSD3B1, HSPA4, HTR6, ICAM1, IGF1R, IGFALS, IGFBP3, IL1B, IL2, INSRR, IRS1, KNG1,
KRAS, LCN2, LCT, LDHA, LEPR, LGALS3, LIG1, FADS1, LPA, MCM2, MAP3K3, MGP, MITF, MLH1, MMP9, MPO, NUCLEOLIN, NDUFA2, NDUFS4, NPY, NUCB2, OTC, PC, PCK2, PECAM1,
PEX1, PEX10, PGR, ABCB4, SERPINE2, PIGR, PIK3CA, PIK3CB, PIK3CD, PIK3CG, PIN1, PLD2, PLG, PRPS1, PYY, PTBP1, PTPRZ1, PTX3, QARS1, RECQL, REG1B, RGS2, ROS1, CCL2, SDHB,
SELP, SGCG, SLC2A4, SLC5A1, SLC6A2, SLC6A3, SLC6A4, SLC16A2, SLCO2A1, SMARCA1, SORD, STAT6, TCF21, TFRC, TGFB1, TGFBI, TH, TIMP1, NKX2-1, TLR2, TNFRSF1A, TPI1, TRH, TRPC3, TSC2,
TST, TWIST1, NR1H2, VCAM1, VDR, BEST1, ZMYM2, DEK, FGF23, SLC14A2, MIA, DYSF, SNHG3, DGAT1, RIPK2, BANF1, SPHK1, MBD2, SOCS3, SMC3, RECQL5, FADS2, CYP7B1, FHL5, SOX13,
RAPGEF5, ZBTB24, LRIG2, PUM3, BCL2L11, ABCB6, PSME3, TOPORS, BCKDK, AKR1A1, OGA, MORF4, SDS, ACOT7, CNOT1, TTLL5, MCF2L2, ACSBG1, LEPROTL1, TNFRSF13B, SMUG1, AMACR, CNTNAP2, FGF21, FOXD3,
ACAD8, HPGDS, ANGPTL3, PCSK1N, TBK1, SOST, GP6, TFDP3, CSAD, SCARA3, RTEL1, HDL3, RRN3, LEPROT, ABITRAM, MOB1A, SMG9, RETN, PTBP2, IL21, HPSE2, SLC39A8, ARHGEF28, RAPH1, CORO7,
EFL1, FLAD1, TET1, SPX, DTNBP1, DOT1L, TRIM63, ADO, CEP19, GADD45GIP1, MOB1B, MARS2, ISCA2, SLCO6A1, HJV, PELI3, H19, SLC6A19, TSPAN33, ACTBL2, GSTK1, NDUFS7, ASPG, SERPINA13P, SMIM20,
MIR132, MIR187, POTEKP, POTEM, WASH6P, WASHC1, LOC102723407, LOC102724560, H3P10

Disease: Malnutrition
UMLS: C0162429
